Set: superficial stratum of r5Co
Species: Mus musculus (genes given as human orthologs)
Database: Harmonizome dataset Allen Brain Atlas Adult Mouse Brain Tissue Gene Expression Profiles
Set type: tissue
Association: gene-tissue associations by differential expression of gene across tissues
Measurement: gene expression by in situ hybridization

High expression (1644):
ETNK2, ABCG8, TAF6, RHOT2, YARS2, ARHGEF2, NOL10, SH2B1, GPR68, PITX3, HELB, ABHD5, SCNN1B, CREB5, UBE2T, HSF2, MTARC1, FOXR2, CFAP57, RTEL1, TGS1, PLSCR4, ATP5F1C, CLDN6, MAGEB1,
DTNA, USH1C, NAT2, FMO4, PIN1, FBN1, EIF3G, ZNF383, CSNK1G2, SULT1C2, NXNL2, PIGF, PIR, KIF11, EPS15L1, KDM8, GPR150, NDST2, TMCC3, KRT23, OTULINL, C8B, DCAF4, SMARCE1, MZT2A,
CFAP298, SSTR3, HOGA1, WIPF1, TCP11L1, REC8, XKR8, ESPL1, ZNF267, FKBP14, POP4, UVRAG, TMEM108, MRPL13, SLC44A3, C1RL, SLK, MOB1B, EIF4A3, GOSR1, SSTR5, ICAM2, FBN2, PRCC, REXO2,
PPCS, RHBDF2, STAT6, MTRES1, METTL4, ARF6, RAB3IL1, GPCPD1, INHBE, NRAS, PIK3CG, MFAP4, USO1, ZNF317, CYP27A1, P2RX7, OR11L1, KANK2, TRAF2, NRTN, FAM180A, FGFR3, NDUFV2, OR52J3, HYAL3,
OR51S1, TNFSF13, SNED1, MPPE1, CCR9, CDH17, WDHD1, C5AR2, CNOT4, POC1A, NCKAP1L, STK3, INO80, PSMD4, OR6K2, PRDM9, FRMPD1, LAMB2, ANKRD13D, CCNO, ACER2, ADGRA2, NCR1, CLMP, POMC,
OLIG2, IFNAR1, OSBPL1A, CD7, HS3ST1, FRRS1, SNX24, FCGRT, SCARF1, ANKRD29, GPR119, ARMC12, PAG1, SLCO4A1, SPTA1, AKR1D1, MRPL18, MNMIP1, EXOSC2, PIPOX, NDP, CD300E, MPHOSPH10, NNMT, ADAMTS4,
ACOT12, VILL, HAX1, ADGRF2P, PARP16, CCL13, MCOLN2, APOA2, MRPL1, PLEKHG6, FAP, ARHGEF12, DTYMK, ITIH2, CCDC126, BCO1, PYGO2, TLX1, CHST14, ASXL3, PROSER1, ANKRD33B, PPIP5K2, SLC27A2, MTREX,
SCAMP4, STAC2, BCL9L, MRC2, AQP3, ZNF385A, RBMX, PRKRIP1, NME3, RPL27, FAM110C, TSG101, RELA, PDSS1, ANXA10, HADHA, HOXD8, HIC1, EEF2, MIER2, CXCL16, ZDHHC5, FST, NEU1, LRRC39,
MTHFD1L, HPDL, PHGDH, MITD1, SPTY2D1, KRT7, HPGD, IL6, OSR1, CLK2, TCL1A, NUDT9, EDARADD, ENG, MSX1, CSRNP1, MTARC2, KIAA1614, ENTPD2, PDHA1, TBC1D7, OR9Q1, AGBL3, THAP2, CHIA,
AGPAT2, CYP2U1, SFRP2, MPDU1, ZZEF1, ETFRF1, SLC25A20, PLA2G2C, USP25, EIF2B4, LIF, KIAA1191, TP53BP2, IGFBPL1, HIP1, PLK3, SYNRG, FAM217A, GRK2, LAMC1, PAPOLA, GNAT3, ENPP6, NELFE, LYPLAL1,
HGSNAT, P2RY12, CHST15, TGFB3, IFITM3, UCP2, KPTN, CYP39A1, MXD3, ZNF250, UTP4, MARCHF8, ALPK1, CDC34, TBC1D10A, PRKD3, RAB28, SLC26A2, MCM5, STX18, MRPS31, OR4D6, UBE2F, PDK4, ESPNL,
PCIF1, BAX, B2M, SNTA1, IGFBP3, DPPA5, PKD2, PKN2, STYK1, MMUT, COL9A3, FOXO1, AP5S1, DNASE1L3, ZBTB35, CYP2C8, INHBB, ZFP42, SEPHS2, ITIH1, FBRS, CFAP206, NEK2, MIPOL1, RPAP2,
CLCA1, MIGA1, IQUB, FREM1, PLIN2, TRIM25, FKBP7, TGFB1, CARNS1, GALK1, MAVS, RAPGEF3, PCTP, AKAP8, BEST1, CORO2A, MCOLN3, FSTL3, ABCB7, KANSL3, SGK2, GRIN3B, TEK, ZNF658, CEP70,
FIMP1, ANKAR, FCGR2B, CHCHD6, CCDC54, ADGRG4, TRMT5, TEAD1, TSEN54, DIABLO, TMPRSS6, FRMD4A, AGMO, IRF1, NOP53, CD22, FOXC1, FBXL15, SFXN4, CWC22, CYSRT1, ADGRG7, PHF7, TMEM100, STIL,
CD74, PLAAT5, SPATS2, GPR39, TNS2, LYPD3, TKTL1, FETUB, LYZ, COPE, ISY1-RAB43, PROC, DTNBP1, GDF5, LEPROTL1, COX10, SOSTDC1, PPIB, CD48, OGDH, VTA1, CCDC106, PPARG, TBXA2R, SUCNR1,
TRIM71, SLC12A2, YIPF6, ZNF488, HTR3B, SORT1, SP110, NRARP, KIF5B, SLC6A12, HOOK2, MND1, RHCG, DHRS11, TRMO, MCUR1, FBXL21P, QKI, PPM1G, DAZ2, COL1A2, YIPF7, NCSTN, PIGP, LMX1B,
OTUD7B, RMI1, MS4A3, DIS3L2, CD81, JAML, EXOC3L2, ABHD2, TRAF3IP3, CAMKMT, CXCR6, GPS2, KMT5C, GOLPH3, CCR6, TCP11X2, XPA, TMEM101, SLC35D4, TBC1D9, SSPOP, SYVN1, ETV6, ERGIC1, SCPEP1,
RPS10, TPP1, COX7A2L, MYBBP1A, CAPNS1, AGA, NCAPH, CCDC177, GCA, NPFF, CDK5RAP2, CENPF, CASQ1, CCR3, IL21, E2F1, LDLRAP1, HSD3B7, ARPC1B, MYSM1, FOXD1, MTRR, VARS2, ERLEC1, GOLGA1,
ERCC8, MAPK1IP1L, SPRYD4, HMGCS2, PDLIM2, DPF2, TDRD9, ALKBH3, PLEKHM1, CEP20, PRSS33, SLC35A3, ACTR6, LRP5, MRPL49, ADGRF3, APAF1, FGD2, FOLR1, NFKBIE, MEGF6, ITIH5, ASGR1, MMS19, SOD3,
MOAP1, LRG1, PROM2, SH2D1A, CLHC1, NCOA2, RRP36, SERPINH1, SEC11C, SLC25A25, ITGAL, SHMT1, ASAH1, C6orf15, ADRM1, SNRNP40, PRSS27, HOXC4, HSPD1, DQX1, LAG3, ZC3H12B, KRT84, ADI1, FBXW9,
RBSN, PHOX2B, NIBAN2, OLFML1, TOR3A, ILK, TAX1BP3, MICALL1, WDR55, DAAM2, GOT2, RGMB, TAF4B, GTF2E2, H2BC10, CLEC14A, SERPINI2, CNOT8, IL6ST, NABP2, CCR1, ARMH3, CYP1A2, SCNN1G, SPACA9,
CENPB, CPED1, CLDN10, SGK1, NUDT21, SAMD4B, CPAP, SIRT3, GDF7, ATAD2B, HS6ST1, P2RY13, MCAT, SLC19A1, CD247, ADAM29, NKG7, SPAG6, EFCAB14, CCAR2, PIGQ, FAM216B, TSPO, NANS, HEPH,
HPS4, EBI3, CNOT2, PSMA1, TAX1BP1, ZNF280B, CCR7, GJA5, TSSK3, OSER1, ALOX12B, NDUFS4, ANKMY1, CCRL2, TRAPPC2L, SLC27A1, ZNF595, EIF2S3, ZSWIM3, TINAGL1, MRI1, ANK1, TIMD4, MMP15, LDAF1,
IGF2, IL13, MAPKAPK2, SALL2, MYO1C, ALDH7A1, COIL, ARHGEF19, MTUS2, PRAM1, TRPC5, AMPD3, NYX, LEO1, SBSN, ABCC10, MRGPRF, WLS, CCDC38, LOC81691, FAM120A, ADAMTSL5, GRK1, DNMT3L, MRPL47,
MEF2B, EXOSC1, SLC22A25, MBNL3, GLTP, MYOF, BAMBI, PICALM, GPR84, CLDN18, CITED1, EFEMP2, ADGRA3, ELOVL4, ACTA1, ACKR4, TSSK1B, TFRC, ADRB2, LETMD1, PFDN1, ABHD17C, CFAP91, UNC13C, TVP23A,
PSPH, MYH4, ENKD1, ME2, IGF2BP2, RAB2B, ZFYVE1, ZNF416, GIPR, TEX55, HRAS, REEP5, H1-2, SLC75A1, FZD4, HDAC5, MPC2, ERCC3, SMIM8, ZSWIM7, P4HB, ACSM2A, PAF1, ARL4D, GAS6,
PDE6A, GRTP1, TBC1D1, DSTN, TKFC, RBL1, RFC3, TBATA, EXO5, WDR36, CYBA, SOX17, MYO5C, ICA1, C1GALT1, ZNF24, S1PR2, TMEM220, NT5DC2, ACOX2, SPATA19, SUSD1, TNFSF12, HOXA9, FBLN5,
PHKB, SEPTIN1, ADCK5, EIF2A, ID1, CD302, STEAP1, SLC13A4, IL1R1, B9D2, PTTG1IP, POU2F3, SLC16A4, PIDD1, DLST, CYB561D2, LOC152586, ESM1, SORBS1, DVL3, HOATZ, SEMA7A, ODF2L, ERCC6L, PDGFA,
SLC35G1, SLC35D3, POLE2, LRRC32, ZNF598, HMX2, GPT, LMNA, OGFOD3, EPHX1, OXA1L, YBX3, SREBF1, TRNAU1AP, LRRK2, COL1A1, SIGLEC1, ADRA2C, IDNK, SF3A1, DNAI7, NRM, MRPL17, GGACT, LRP6,
PABPN1L, DNAJC5G, LPAR3, SLC25A31, STK24, SERPINB1, STEAP4, BMP6, SLC28A1, SNX18, MYO1D, ADAM21, NOL8, DCTPP1, TRIML1, STRIP1, CILK1, GUCA1B, CLEC6A, UPF1, ARID5A, PNPLA2, RHOG, WNT11, MYOC,
FZD2, ETV2, FASLG, SDS, TBCCD1, PSMB3, WDR86, KLHL21, MED12, CIDEB, FIRRM, HADHB, GIGYF2, GPR108, MUTYH, ACTRT2, TPMT, HAGH, NUP43, ZBTB24, MIXL1, ATP6AP2, RINL, TXNL4B, PP2D1,
THYN1, SPEF1, AADACL4, PRR15, ELK3, ALDH6A1, GRB7, SPACA1, SLC29A4, TGM5, MOB3B, ELF2, ARHGAP45, MAP1A, ZNF790, NAF1, HNF1B, C8orf82, CCR5, HP, ADGRG3, HBP1, SVEP1, HSH2D, C12orf71,
GLE1, SSRP1, FANCM, ADPGK, RNF207, ALPL, C16orf46, TRAF5, PIGV, KNG1, CKAP2, LPAR4, HNRNPA2B1, TLN1, PGF, EMB, LCORL, THBD, SCX, KAZALD1, LYSMD3, ATF3, FLJ22184, YAP1, TMEM237,
C19orf25, ENPP2, GZMH, GPR176, RASSF8, AUH, FBXW10, GSTO1, AK1, YWHAH, FOXO4, TIMM10B, ENTR1, ZNF438, MAFB, NEURL1B, SLC39A4, FNDC3B, PDCD11, CPB1, MARCHF3, MYO7A, ADCY10, SLC30A1, ROM1,
TNFRSF1A, MMP28, TIGD3, NUMA1, HIGD1A, RNPEPL1, EPX, CD82, CCDC70, AP5B1, GSDME, TAS2R39, OR4D5, NCKAP5, OPTN, MIP, MMP11, CIC, TWIST1, TIMM17B, REN, DET1, UBE2V1, C3AR1, ADAM17,
OR1N2, PCOLCE, SLC25A30, SFRP1, CXCR5, IMPA2, FGB, ZCCHC4, ADGRE1, SPINDOC, NECTIN2, RPS13, SLC15A5, NUBPL, ABCD4, NR4A2, TRIM17, RAD54L, PDLIM4, ITGB3BP, TMEM205, HIGD2A, FMO5, CPS1, CD320,
NAALADL2, PRPF4, DDI2, HOXC5, CEACAM1, PPM1L, ERMAP, CCL2, ADAM12, PRSS23, CCL1, AREG, CAB39L, SERPINB9, MPI, TRIM56, SAXO1, ADAMTS12, BGN, NAAA, ACAA2, ARMH1, RNF185, SCIN, PRSS36,
PAFAH2, CCDC85A, HPS1, MSR1, ARSI, AXL, DDX3Y, CRBN, ASPHD2, CA12, DRC3, VAMP8, PIEZO2, MYH11, PLIN4, PRXL2A, COX14, PCDHGB7, ECSIT, CSRNP2, LCP1, ABHD3, CD226, PHRF1, MRPS24,
DHTKD1, F11R, OCA2, DUS1L, LIM2, TKT, PLEKHF1, SEC61G, GPX8, INTS2, LSAMP, KLC2, SLC36A3, SLC25A36, COX6B1, C19orf67, RIN3, TRARG1, RBM15B, CAVIN1, BTNL2, SLC5A6, MLLT1, CIMIP6, SPATC1,
SLC25A3, CTNND1, HOXA4, RANBP10, HGFAC, SLC24A5, ERCC4, WDR31, FGF9, ESCO2, KIAA0513, PHPT1, WSCD1, ETHE1, BST1, SCYL3, ROBO4, NEMP1, ANKMY2, KCNE2, PGAP6, CCDC22, WHRN, IGF1, THBS1,
ATP5F1A, CEP85, WDR76, XRCC2, EXTL2, ALKBH1, RNF40, WDR46, TXNL4A, RPUSD4, NDUFA7, MR1, CASZ1, S100A3, GNAS, RPTN, SLC12A9, SDSL, BACC1, AGPAT4, LAPTM4A, DCXR, SLC22A16, CD19, RIBC1,
ACE2, HOXB9, ELK4, ECRG4, EVI2A, TEAD2, PTGIR, PARP9, DISC1, PRICKLE2, TRIM24, PPM1D, PTBP3, NANP, AQP4, BBS7, METRNL, ACTN4, BOLA1, TRMT9B, EPN3, ZKSCAN8, RBP1, IGFBP7, COX7A1,
ACTL9, RCOR1, ENTPD5, ACE, MORC4, POLR2K, GCK, CDX2, MPP7, SRBD1, ATP5PD, BUB1, SYTL1, PRRG2, CLDN8, C1R, SPAG1, TIMM50, SIN3B, RASSF7, GPR174, SLC39A2, GET3, LARP6, TCIRG1,
TTR, CLEC16A, CCNG1, TMEM11, ATL3, GSN, TMCC2, EDA2R, PDGFB, BEST2, CCDC83, PGCKA1, SLC4A5, CCDC63, RAD51, SUN5, CFAP299, GKN1, NPR3, KCNJ10, ADAM18, C1orf115, VNN1, TMEM26, NAT1,
RFX2, TAP1, RABEPK, SCG3, EGFL7, GCM1, COL8A1, SNX11, INHBC, SPIB, ATP2C1, COLEC12, KDM6A, IGSF3, CES4A, FSHB, SSUH2, CMTM3, MDK, BDH2, SAMD8, NMD3, CKM, CCDC13, TTC12,
PIK3R1, SMPD1, PPP2R1B, SIRT5, FN1, TAF1D, TAAR5, PLA2G15, TAS2R14, XYLB, SLC12A7, HARS2, DTX2, CCND3, TSC22D1, ZNG1A, CNTFR, EML6, PLA2G7, LCP2, TFDP1, HYCC2, BCL2L2, PGPEP1, RETSAT,
SLC68A1, CENPE, TTC21A, GJB6, GLUL, PATE2, SULF1, TUT7, RIMKLA, MRPL58, PPM1B, RAN, SUSD6, INPP1, CNTN5, SOX4, STARD9, ARHGAP44, GNPNAT1, PSEN1, NUP210, FANK1, ENTPD3, SEMA3B, MRPL36,
NOTCH2, PDZK1IP1, TBC1D2B, HIGD1C, UBE2W, PRLR, CYB5D2, CBY1, CSHL1, PDZK1, FSD2, ZYX, PKIG, SLC46A3, DNAJB9, USP54, ATP1B4, KDM4B, PTAR1, SEPTIN7, USB1, MPL, CPN1, ALDH9A1, MAPK8IP2,
BSX, MAP3K20, IL1R2, TIMM44, ZNF316, KRTCAP2, METTL23, ZNF691, POLR2D, PDGFRB, KCNQ4, CARD9, C16orf90, MS4A1, CCL20, MRPL45, GLUD1, GSTM5, DNAAF11, ITGB4, FAF1, GJA8, MAPK13, ASPDH, SLC31A1,
PLD4, STK32B, FBXO2, NKAPL, TPCN1, CFB, CACNA1C, ZFP28, DHX32, ITGA1, F2, SCRT1, SETD7, JPH2, RAB13, SRXN1, STRC, COL8A2, NHLH2, FFAR4, CEP57L1, GSTM4, PKD1L2, RTL4, TMEM144,
THEM5, GATA4, CYSLTR1, KNL1, DNAJC19, TRPC4AP, CGRRF1, FXYD1, LZTS2, ASB2, LEFTY1, APOC4, RANGAP1, BMP2K, PSENEN, GLIS3, NFE2, LSM11, RUNX3, ATP1A4, KRT81, KRT5, AOX1, CAPN3, SH2D4B,
SLC20A1, MMP9, PPP4R3B, MGP, RNF144B, ST3GAL3, RPS20, SLC38A2, FOSL1, SLMAP, STK4, CLIC1, AHRR, TMEM98, SHH, RPS6, SNAI1, BRPF1, REX1BD, HOXB2, DKK4, ZDHHC9, PRSS16, PPFIBP2, MOXD1,
TERT, TMEM97, WDR5B, WASHC4, SLC18A1, KYAT3, SLC43A1, TMEM140, YWHAZ, CRB2, RCC1L, AQP5, TMEM125, MRPS18B, PTH1R, ARMC6, AKAP13, INPP5J, BMPR1A, RUBCNL, CST9L, COL6A1, CHID1, SYT13, PLA2G4D,
LPXN, MYO1H, ZNF580, ADA, LRRC8E, GPN2, CPNE2, FANCE, NUDT12, PAX9, ABCC1, SERPINB13, DUOXA1, SPP1, CORO6, PSMD12, DNER, TCIM, TLK1, HS1BP3, EMP3, HSP90AB1, PCGF2, RIBC2, MIDEAS,
UGT2B7, CCDC117, ADAT1, C9orf78, SSR4, FKBP9, CRYGB, NHEJ1, UPP1, TCAF2, CNOT1, CYYR1, UGP2, EFCAB7, POLD4, SLC12A4, PYGM, RAP2C, MRPS18C, CNNM2, SLC71A2, UBAC1, TBX10, MATN1, MCEE,
TMEM117, CDC37, ETS1, SLC9B2, SPMIP3, RNF138, ITM2A, SLCO5A1, TNS4, CDYL, DBT, SOAT1, OGFOD2, ZNF474, ATG10, QPCT, DRAM2, R3HCC1L, DSG1, CEP72, S100A16, KCNJ8, PRXL2C, CFAP65, LKAAEAR1,
GALNT11, AP4B1, GCC2, NEK5, EIF3J, PSAP, TARBP2, CASS4, CD164, PGD, NEFH, KLRD1, CRHR2, SYPL1, CHAD, AS3MT, NAT9, GXYLT1, PELI2, NELL1, QPRT, HDAC4, FBLN1, RBIS, CLDN1,
JARID2, STAP2, NDFIP2, BCAT1, RASSF2, RNASEH2A, GNPAT, PKP1, NDE1, BLVRB, KL, TEX35, POLR3E, DHRS3, FOXH1, KLHL24, CELA1, ST7, MAN2B1, VWA3B, HLCS, CAPSL, G3BP1, CLDN2, TMEM60,
HMX3, DGKQ, ZNF560, GASK1B, GTF3C4, RIGI, MTUS1, MAPK15, CCDC171, FERMT1, RHBDF1, HSPBAP1, KCNK13, MIMS1, TSLIG3A, OMA1, CP, CLNK, SAPCD2, MRPS28, INTS3, PDIA4, AHCYL1, ITGB5, PAPSS2,
UBE2D2, LAMB1, GGT1, MAPK12, SUMO3, GAST, DDX42, ZNF467, MIOS, TDRD5, CHRAC1, KIF12, LOX, TRIM60, ZW10, PPOX, SUV39H2, DGKK, RTP1, LRRK1, NDUFA2, NEXN, ABHD11, MRPS23, MAP4K1,
COL15A1, ATP5PB, RBKS, CCP110, DOCK5, ITPRIPL1, ZBTB48, SERPINA5, HES6, BORA, ELOVL3, SFXN2, CXCL13, ITPK1, TARS1, AGTR1, VAT1L, SERPINF1, PCDHB1, EAF1, INPPL1, ANAPC1, TM6SF1, SCP2, F2RL2,
GATAD2A, NBR1, SLC1A5, FMN1, TEDC2, FAM241B, DSG3, OTOL1, PHLDB2, SPRR3, EDF1, CD6, RPS27L, KDM5C, TNFRSF12A, FZD1, ST13, IFT57, LIFR, TTLL3, KRT25, TEX38, ARHGAP33, TRIR, BCS1L,
HNF4A, SYN3, CDC27, ERLIN2, RXFP4, LRRC14B, LRAT, HYLS1, C1QTNF5, GRXCR2, PLAC8L1, ANXA5, LOC100652824, ALDH16A1, DCDC2, VPS4A, MRRF, TSPAN9, PACS2, CCDC60, SLC47A1, STARD13, FAM90A1, MRGPRX4, WFIKKN2,
C8orf33, CTSA, TOR4A, LPAR2, PGGT1B, EFL1, TP53RK, CLTB, DEGS2, UACA, SH3BGRL, GFPT2, SOX13, CEP57, MED26, SH3BP1, TAT, ADORA2B, ARRDC1, SCUBE3, CDH3, ZFAND3, ACACB, MTBP, PCDHGB6,
EFEMP1, FLT1, TRIB2, LYRM9, SLC46A1, ST6GALNAC4, CFH, PANK4, UBE2A, SNX4, CFAP54, CALML4, GLDN, FASN, C11orf24, C12orf60, MED27, LYSET, AZIN2, BTG4, CHIC2, TRPC6, PSORS1C2, PITRM1, CCNT2,
LOC101928220, LAT2, SMC1B, PDK3, GTSF1L, MAPK4, FGF6, TMEM168, TBX20, BCAM, LURAP1, FLI1, CNOT10, TET3, PRR32, AUNIP, CENPQ, FXYD5, NAGA
